Organism: Mus musculus
Source: Enrichr library ENCODE TF ChIP-seq 2015 (part 1 of 2)
Set type: target genes near binding peaks of a transcription factor in ChIP experiments
Resource: http://genome.ucsc.edu/ENCODE/downloads.html

Genes (3199):
0610031O16Rik, 0610040F04Rik, 1110004F10Rik, 1110065P20Rik, 1500015A07Rik, 1600014C10Rik, 1600023N17Rik, 1600029I14Rik, 1700003G18Rik, 1700003M07Rik, 1700007F19Rik, 1700010I14Rik, 1700016H13Rik, 1700016L04Rik, 1700016P04Rik, 1700017G19Rik, 1700018F24Rik, 1700020M21Rik, 1700022H16Rik, 1700025N23Rik, 1700028E10Rik, 1700028I16Rik, 1700030A11Rik, 1700030F04Rik, 1700030J22Rik,
1700030N03Rik, 1700034H15Rik, 1700037C18Rik, 1700047G03Rik, 1700049E22Rik, 1700063D05Rik, 1700064M15Rik, 1700069L16Rik, 1700072B07Rik, 1700084E18Rik, 1700109G15Rik, 1700110K17Rik, 1700113H08Rik, 1700123O20Rik, 1810034E14Rik, 1810062G17Rik, 2010003K11Rik, 2010204K13Rik, 2200002D01Rik, 2210016L21Rik, 2210417A02Rik, 2310001H17Rik, 2310001K24Rik, 2310015A10Rik, 2310033P09Rik,
2310069B03Rik, 2410004B18Rik, 2410124H12Rik, 2610005L07Rik, 2610524H06Rik, 2700049A03Rik, 2810013P06Rik, 2810403D21Rik, 2900041M22Rik, 2900060B14Rik, 3000002C10Rik, 3110040N11Rik, 3110056K07Rik, 3200001D21Rik, 4632415L05Rik, 4833412C05Rik, 4833439L19Rik, 4930405A21Rik, 4930412C18Rik, 4930432J09Rik, 4930433N12Rik, 4930465K10Rik, 4930473A02Rik, 4930478P22Rik, 4930481A15Rik,
4930488B22Rik, 4930503O07Rik, 4930521E06Rik, 4930524O08Rik, 4930544G11Rik, 4930556C24Rik, 4930579G18Rik, 4931440P22Rik, 4933402D24Rik, 4933405D12Rik, 4933406C10Rik, 4933412E12Rik, 5031434O11Rik, 5430402O13Rik, 5430405H02Rik, 5530601H04Rik, 5730403I07Rik, 5730416F02Rik, 5730420D15Rik, 6430548M08Rik, 6530411M01Rik, 6720483E21Rik, 6820431F20Rik, 9230114K14Rik, 9330133O14Rik,
9330162B11Rik, 9330175M20Rik, 9330182O14Rik, 9430060I03Rik, 9430083A17Rik, 9430091E24Rik, 9530026F06Rik, 9530027J09Rik, 9530052E02Rik, 9530068E07Rik, 9530082P21Rik, 9830166K06Rik, A230108P19Rik, A330069E16Rik, A530013C23Rik, A630001G21Rik, A630095N17Rik, A730008H23Rik, A730043L09Rik, A730056A06Rik, A930015D03Rik, AA387883, AA388235, AA543186, AA987161,
Aaas, Aadat, Aamdc, Aamp, Aanat, Aars2, Abca1, Abca15, Abca2, Abca3, Abcb4, Abcb8, Abcc10, Abcc5, Abcd4, Abcg1, Abhd1, Abhd11, Abhd11os, Abhd13, Abhd14a, Abhd14b, Abhd16a, Abhd17a, Abhd17b,
Abhd18, Abhd5, Abi1, Ablim3, Abr, Abraxas1, Abraxas2, Abt1, Abtb1, Acaa1b, Accs, Ache, Ccr10, Acot11, Acot2, Acot9, Acp5, Acss2, Actl9, Actr1a, Acyp2, Adam17, Adam32, Adam5, Adam9,
Adamts17, Adamtsl5, Adap1, Adar, Adck5, Adcy7, Adgrv1, Adh1, Adhfe1, Adi1, Adissp, Adnp, Adora2b, Adpgk, Adprhl1, Adprm, Adprs, Adra2a, Adra2b, Adrm1, Adsl, Aff3, Afg1l, Aftph, Agfg1,
Ago2, Agpat2, Ahctf1, Ahcyl1, Ahnak, Ahsa1, AI413582, AI480653, AI506816, AI847159, Aip, Aipl1, Aire, Ajm1, Ajuba, AK010878, Ak3, Akap17b, Akirin1, Akr1b1, Aldh16a1, Aldh1a7, Aldh3a2, Aldh7a1, Aldoart2,
Alg10, Alg5, Alkbh2, Alkbh4, Alkbh7, Allc, Alms1, Alox12e, Alpk1, Alpl, Als2, Alyref2, Amdhd1, Amfr, Amh, Amigo3, Amz2, Anapc7, Ankdd1b, Ankle1, Ankrd11, Ankrd13d, Ankrd2, Ankrd33, Ankrd35,
Ankrd39, Ankrd42, Ankrd44, Ankrd46, Ankrd52, Ankrd6, Ankrd63, Ankrd68, Anks1, Anks3, Anln, Anp32b, Antxr1, Anxa5, Aox3, Ap1ar, Ap1g2, Ap1m1, Ap1s2, Ap3d1, Ap4e1, Ap4m1, Ap5b1, Ap5s1, Apba1,
Apeh, Apex2, Api5, Apmap, Apob, Apobec2, Apobec3, Apol7a, Apoo, Apoo-ps, Appl1, Aqr, Arcn1, Arhgap26, Arhgap39, Arhgap4, Arhgap9, Arhgdia, Arid2, Arid4a, Ark2n, Arl15, Arl2, Arl3, Arl4a,
Arl8b, Arln, Armc10, Armc12, Armc5, Armh3, Arpc3, Arrb1, Arrb2, Arrdc2, Art4, Artn, Asap2, Asb3, Asb4, Asb6, Ascl5, Asf1a, Asf1b, Ash2l, Asic5, Asl, Asns, Asnsd1, Asph,
Asrgl1, Ass1, Atad2b, Atf3, Atf7ip, Atg101, Atg16l1, Atg16l2, Atl1, Atl2, Atmin, Atp11c, Atp13a2, Atp2b4, Atp2c2, Atp5f1d, Atp5mc2, Atp5me, Atp5mf, Atp5mj, Atp5pb, Atp6v0d1, Atp6v1d, Atp6v1g2, Atp7a,
Atp8b2, Atp8b3, Atp8b5, Atp9a, Atpsckmt, Rad54l, Atxn1l, Atxn2l, Atxn3, Atxn7l1, Atxn7l3, AU021063, Aurkaip1, AV051173, Avl9, Avpr1a, AW495222, AW554918, Axin1, Azi2, Azin1, B230208H11Rik, B230217C12Rik, B230217O12Rik, B2m,
B3galt6, B3glct, B3GNT1, B3gnt2, B3gnt3, B3gnt9, B4galnt1, B9d1, Bacc1, Bag1, Bak1, Bambi, Banf1, Batf3, Baz2a, Bbip1, Bbs10, BC003331, BC003965, BC004004, BC022687, BC024582, BC025920, BC030867, BC037032,
BC037704, BC048507, BC048609, BC051019, BC056474, BC065397, BC125332, Bcas1os2, Bcdin3d, Bckdha, Bcl2l1, Bcl2l11, Bcl2l13, Bcl6b, Bcl7c, Bcl9, Bclaf3, Bdh2, Bdkrb1, Becn1, Best1, Bhlhe40, Bicdl2, Bivm, Bkgd,
Bltp2, Bmp1, Bms1, Bod1l, Bola3, Bpi, Bptf, Brd7, Brd8dc, Brf1, Brk1, Brpf1, Brpf3, Brwd3, Bscl2, Btbd16, Btc, Btg1, Btn1a1, Btnl1, Btnl10, Bub1, Bud13, Bysl, C030006K11Rik,
C1qa, C1qbp, C1ra, C1rb, C1rl, C1s1, C1s2, C230035I16Rik, C2cd3, C2cd4b, C330013E15Rik, C330018D20Rik, C330022C24Rik, C530005A16Rik, C78339, C87198, C920006O11Rik, C920021L13Rik, Ca13, Ca2, Cab39, Cabin1, Cabyr, Hpca, Cacnb3,
Cahm, Calca, Calcoco2, Calhm5, Camk1d, Camta2, Capn1, Capn2, Capn5, Capn8, Carinh, Carm1, Carmil1, Carmn, Cars2, Casc3, Caskin2, Casp2, Castor1, Catip, Catsper4, Catsperz, Cbl, Cblc, Cbx2,
Ccdc110, Ccdc124, Ccdc126, Ccdc138, Ccdc142, Ccdc163, Ccdc17, Ccdc177, Ccdc179, Ccdc18, Ccdc191, Ccdc28a, Ccdc38, Ccdc42, Ccdc59, Ccdc6, Ccdc71l, Ccdc83, Ccdc88a, Ccdc88c, Ccdc97, Ccdc9b, Ccin, Ccna2, Ccnb1,
Ccnc, Ccnf, Ccng2, Ccnk, Ccny, Cct5, Cct7, Cd164, Cd24a, Cd276, Cd2bp2, Cd300lg, Cd55, Cdc123, Cdc14a, Cdc16, Cdc25a, Cdc25b, Cdc42bpg, Cdc42ep2, Cdc50c, Cdc5l, Cdc73, Cdca4, Cdh23,
Cdh24, Cdipt, Cdk16, Cdk17, Cdk20, Cdk2ap1, Cdk3, Cdk5, Cdk5r1, Cdk5rap3, Cdk6, Cdk9, Cdkl2, Cdkl4, Cdkl5, Cdkn2a, Cdkn2b, Cdpf1, Cds2, Ceacam10, Cebpa, Cebpb, Cebpd, Celf1, Celf5,
Cemip, Cemip2, Cenatac, Cenpb, Cenpc1, Cenpi, Cenps, Cep120, Cep152, Cep162, Cep164, Cep55, Cep57, Cep70, Cep76, Cep85, Cep95, Cercam, Cerk, Cers1, Ces1a, Cfap100, Cfap184, Cfap210, Cfap276,
Cfap46, Cfap68, Cfap97d1, Cfl1, Cgas, Cgnl1, Cgrrf1, Chadl, Chct1, Chd1l, Chd9, Chek2, Chit1, Chka, Chmp1a, Chmp1b2, Chmp6, Chordc1, Chpt1, Chrm4, Chrm5, Chrna9, Chrnb2, Chst11, Chsy1,
Ciao1, Ciao2a, Ciao3, Ciart, Cib2, Cideb, Cimap1a, Cimip5, Ciroz, Cited2, Ciz1, Clcc1, Clcn3, Clcn4, Cldn20, Clec2d, Clec4d, Clip2, Cln5, Clpb, Clpp, Cltc, Clu, Cmc1, CML3,
Cmpk2, Cmtm3, Cmtm6, Cnbd2, Cnep1r1, Cnih1, Cnmd, Cnnm2, Cnnm3, Cnnm4, Cnot10, Cntnap1, Cntrl, Coa7, Coasy, Cog1, Cog2, Coil, Col1a1, Col1a2, Col23a1, Col5a1, Col6a2, Commd1, Comt,
Comtd1, Copg1, Coprs, Cops4, Cops5, Coq2, Coq7, Coro1c, Coro2a, Cox11, Cox14, Cox15, Cox19, Cped1, Cplane2, Cpne2, Cpne3, Cpsf1, Cpt2, Crbn, Creb3, Creb3l1, Crebl2, Crebrf, Crip2,
Crisp1, Crisp2, Crls1, Crocc, Crtc3, Crx, Cryz, Csf2, Csk, Csmd3, Csnk1g1, Csnk2a2, Csnk2b, Cspp1, Cst6, Cstdc2, Cstf2, Ctbp1, Ctc1, Ctcf, Ctdsp1, Ctdspl, Ctsa, Ctsc, Ctso,
Ctsr, Ctxn1, Cuedc1, Cuedc2, Cul4a, Cul5, Cuta, Cutc, Cux1, Cwf19l2, Cxcl3, Cxcr4, Cxcr6, Cxxc1, Cyb561, Cyb561a3, Cyb561d1, Cyb5r3, Cyba, CYHR1, Cyld, Cyp1a1, Cyp21a1, Cyp2w1, Cyp4f18,
Cyren, Cyth1, D030025P21Rik, D030056L22Rik, D2hgdh, D330050G23Rik, D3Ertd751e, D5Ertd605e, D630045J12Rik, D930020B18Rik, Dact3, Dagla, Dalrd3, Dapk1, Dapk2, Dazap2, Dbil5, Dbnl, Dbt, Dcaf1, Dcaf10, Dcaf12l1, Dcaf6, Dcbld1, Dclre1a,
Dcp1a, Dcp1b, Dctn2, Dctpp1, Dcxr, Ddah2, Ddb1, Ddb2, Ddhd2, Ddias, Ddit4, Ddo, Ddt, Ddx18, Ddx19a, Ddx20, Ddx24, Ddx27, Ddx28, Ddx41, Ddx46, Ddx47, Decr2, Def6, Def8,
Defb14, Defb36, Defb43, Degs1, Dek, Dennd10, Dennd2d, Dennd4c, Dennd6b, Denr, Depdc1b, Deptor, Det1, Dgat1, Dgcr6, Dgkz, Dhfr, Dhrs13, Dhrs4, Dhrs7, Dhx16, Dhx33, Dhx34, Dhx37, Dhx57,
Dhx8, Diaph1, Dido1, Dip2b, Dipk1a, Dkk4, Dlec1, Dll3, Dmap1, Dnaaf8, Dnaaf9, Dnah1, Dnai1, Dnajb9, Dnajc11, Dnajc12, Dnajc14, Dnajc16, Dnajc17, Dnajc22, Dnajc7, Dnase1l3, Dner, Dnlz, Dnm1,
Dnm1l, Dnmbp, Dnmt3a, Dnpep, Dock9, Dop1a, Dop1b, Dpf3, Dph1, Dph3, Dph7, Dpm2, Dpp8, Dpy19l4, Dpysl3, Drc12, Drc2, Dsel, Dstyk, Dtd1, Dtnbp1, Dtwd2, Dtx3l, Dtx4, Dtymk,
Dus1l, Dus2, Dusp1, Dusp12, DUSP13, Dusp23, Dusp28, Dusp5, Dut, Dvl1, Dync1li2, Dynll1, Dynlt2b, Dynlt5, Dyrk3, E030013I19Rik, E030030I06Rik, E130018N17Rik, E130308A19Rik, E230016M11Rik, E230025N22Rik, E2f5, E330013P04Rik, E4f1, Ebf4,
Ecd, Echdc1, Ect2l, Edn1, Edrf1, Eef1akmt2, Eef2k, Eef2kmt, Eeig2, Efcab14, Efnb1, Egr1, Ehd1, Ehd2, Ehd3, Ehhadh, Eid2, Eid2b, Eif1ad, Eif1b, Eif2ak1, Eif2b4, Eif2s1, Eif3f, Eif3g,
Eif4a2, Eif4b, Eif4e2, Eif5a, Eif5b, Elac1, Elapor1, Elf2, Elf3, Elf4, Elob, Elovl1, Elp6, Emc7, Emilin2, Eml3, Eml6, Endod1, Endov, Entpd6, Entpd7, Eny2, Eogt, Ep400, Epb41l4aos,
Epha1, Ephb1, Ephb3, Ephb6, Epn2, Epor, Eps15l1, Erap1, Erbb3, Ercc4, Ercc5, Erfe, Ergic1, Erh, Erich6b, Erlec1, Erlin2, Ermp1, Esco1, Esr2, Ess2, Esyt1, Esyt2, Etfdh, Ets2,
Etv2, Eva1c, Exo5, Exoc6, Exoc7, Exoc8, Exog, Exosc4, Exosc5, Exosc6, Exosc8, Ext2, Extl3, Eya2, F730043M19Rik, Fa2h, Faap100, Faap20, Fabp12, Fadd, Fads1, Fads2, Fads3, Fads6, Faf1,
Faf2, Fam131b, Fam133b, Fam149b, Fam151b, Fam161a, Fam171a2, Fam178b, Fam187b, Fam199x, Fam219a, Fam220a, Fam222a, Fam227a, Fam228b, Fam241b, Fam246a, Fam3a, Fam3c, Fam43a, Fam76b, Fam98a, Fam98b, Fam98c, Fance,
Far1, Fbl, Fbxl13, Fbxl22, Fbxl6, Fbxl9, Fbxo10, Fbxo16, Fbxo3, Fbxo33, Fbxo34, Fbxo42, Fbxo43, Fbxo47, Fbxo6, Fbxo7, Fcho2, Fchsd2, Fdps, Fdxacb1, Fem1a, Fermt3, Fgd6, Fgf13, Fgf15,
Fgf7, Fgfr2, Fh1, Fhdc1, Fhip2a, Fhip2b, Fhod3, Fig4, Figla, Fimp1, Firre, Fitm2, Fkbp5, Flii, Flt3l, Fmc1, Fmod, Fmr1, Fmr1os, Fnta, Fntb, Foxa3, Foxd2, Foxd2os, Foxj1,
Foxred2, Foxs1, Fpgs, Frg1, Frmd6, Frs3, Fto, Ftx, Fuca1, Fuz, Fv1, Fxn, Fxr2, Fyb1, Fyttd1, Fzd5, G3bp1, G530011O06Rik, G630025P09Rik, Gaa, Gab3, Gabbr1, Gad1, Gadd45b, Gadd45g,
Galnt1, Galnt10, Galnt11, Galnt4, Galp, Garem1, Garem2, Gas1, Gas2l1, Gask1b, Gata1, Gata3, Gata3un, Gatad1, Gatb, Gbe1, Gbp2, Gbp3, Gcc1, Gclm, Gcn1, Gcsam, Gdf1, Gdf5, Gdi1,
Gemin4, Gemin8, Get1, Gfi1b, Gfm1, Ggct, Ggcx, Ggt7, Galt, Gh, Ghr, Gigyf1, Gimap8, Gin1, Gins4, Gipr, Gjc2, Gle1, Gli1, Glipr1l1, Glipr2, Glra2, Glt6d2, Gltp, Cycs,
Gm10584, Gm10825, Gm10941, Gm11544, Gm11627, Gm12070, Gm12359, Gm13003, Gm13031, Gm13807, Gm14207, Gm14379, Gm14634, Gm15008, Gm15408, Gm15663, Gm15708, Gm15772, Gm15910, Gm16702, Gm16796, Gm16845, Gm16897, Gm17762, Gm17801,
Gm18409, Gm19461, Gm19522, Gm19710, Gm2011, Gm20199, Gm20337, Gm20604, Gm20753, Gm20754, Gm2109, Gm2762, Gm3086, Gm3336, Gm4890, Gm5, Gm5431, Gm5468, Gm5544, Gm6525, Gm6644, Gm6682, Gm7457, Gm9895, Gm9920,
Gmfb, Gmfg, Gna14, Gng2, Gng8, Gnl3l, Gnmt, Gnpda1, Gnpda2, Gnptab, Golga5, Golgb1, Gorasp2, Gosr1, Got1l1, Got2, Gpank1, Gpat2, Gpatch11, Gpatch3, Gpbp1l1, Gpcpd1, Gpha2, Gpi1, Gpr108,
Gpr157, Gpr160, Gpr3, Gprasp2, Gprc5b, Gpx8, Grcc10, Grhl1, Grhpr, Grifin, Grik4, Grin1os, Grina, Grk2, Grk4, Grk5, Grn, Grpel2, Grpr, Gsk3a, Gstm1, Gstm7, Gtf2f1, Gtf2h2, Gtf3c5,
Gtpbp4, Gtpbp6, Gtsf1l, Guca1b, Gypa, Gys1, Gzf1, H13, H1f2, H1f9, H2-T23, H2-T24, H2ac21, H2ac25, H2ax, H2az2, H4c11, H4c14, H4c6, H4c9, Hacl2, Hapln2, Harbi1, Has2, Haspin,
Haus2, Haus4, Haus7, Haus8, Hax1, Hbegf, Hbq1a, Hbq1b, Hcar1, Hcn3, Ppox, Hcrtr1, Hcst, Hdac10, Hddc3, Hdgf, Hdlbp, Heatr5b, Hectd1, Hectd2, Hectd3, Hes2, Hexb, Hibadh, Hic1,
Hif1an, Hint2, Hipk3, Hjurp, Hmg20b, Hmgcs2, Hmgn5, Hnrnpdl, Hnrnph1, Hnrnpk, Hnrnpl, Hnrnpul1, Hoga1, Homer1, Homer3, Hook2, Hook3, Hoxc10, Hoxc5, Hoxd3os1, Hpcal1, Hps1, Hs1bp3, Hscb, Hsd17b10,
Hsd17b14, Hsd17b6, Hsd3b7, Hsh2d, Hspa4, Hspb9, Htr1a, Htr3b, Hyou1, Iba57, Icam2, Icam4, Icmt, Id2, Idh3g, Idnk, Idua, Ifih1, Ifit2, Ifnb1, Ift122, Ift140, Ift38, Ift46, Igfbp4,
Igsf9, Ikbkg, Ikzf1, Il18r1, Il20ra, Il27ra, Il6, Il7, Il7r, Ilf2, Imp4, Inava, Ing5, Inhbe, Inka1, Ino80dos, Inpp1, Inpp5e, Inpp5k, Inppl1, Insl3, Insr, Insyn2b, Ints1, Ints10,
Ints14, Ints15, Ints4, Ints7, Ipo9, Iqce, Iqsec1, Irag1, Irak1, Irak2, Irak3, Irak4, Irf9, Iscu, Isg20l2, Islr2, Isoc2b, Isy1, Itch, Itga10, Itga4, Itga8, Itih1, Itln1, Itpa,
Itpr2, Itsn2, Iws1, Jak2, Jmjd7, Jrk, Jup, Kansl1, Kansl2, Kat2b, Kat5, Katnbl1, Kcna7, Kcne3, Kcnh4, Kcnip1, Kcnj11, Kcnk13, Kcnrg, Kctd18, Kctd6, Kctd7, Kdelr1, Kdm1a, Kdm1b,
Kdm3b, Kdsr, Khk, Kidins220, Kif17, Kif18b, Kif23, Kif26a, Kifap3, Kifc1, Kifc2, Kifc3, Kifc5b, Kirrel2, Sco1, Klc2, Klf5, Klhdc2, Klhdc4, Klhdc9, Klhl11, Klhl15, Klhl17, Klhl20, Klhl24,
Mafa, Kmt2b, Kmt5a, Kntc1, Kpna3, Kpna6, Kptn, Kremen2, Krt222, Krtap10-20, Krtap12-23, Krtcap2, Ksr1, Kxd1, Lactb2, Lactbl1, Larp1b, Las1l, Leo1, Letm1, Letmd1, Lgals12, Lgals8, Lgi1, Lgi4,
Lgr6, Lhfpl7, Liat1, Lig4, Limd1, Limd2, Limk1, Limk2, Lin7c, Lix1, Lmbrd1, Lmo1, Lmtk2, LOC100503496, Lrch1, Sap25, Lrcol1, Lrig2, Lrmda, Lrp1, Lrp10, Lrp2bp, Lrrc1, Lrrc15, Lrrc24,
Lrrc3, Lrrc3c, Lrrc41, Lrrc45, Lrrc49, Lrrc57, Lrrc59, Lrrc66, Lrrc71, Lrrc75a, Lrrc8a, Lrrc8c, Lrrk1, Lrwd1, Lsg1, Lsm11, Lsm2, Lsm4, Lsmem1, Lsr, Ltap1, Ltb4r2, Ltbp1, Ltbp2, Luc7l,
Ly6g5b, Ly6k, Lyrm7, Lyrm9, Lysmd1, Lyzl6, M1ap, M6pr, Mad1l1, Mad2l1, Mad2l2, Madcam1, Maff, Magel2, Maml2, Man1b1, Man2a1, Man2a2, Man2b2, Man2c1, Manba, Map1a, Map2k1, Map2k7, Map3k1

Gene set: RAD21 MEL cell line mm9
